Nodular Sclerosis Classical Hodgkin Lymphoma
Homo sapiens, DisGeNET, all sources

UMLS: C0152268
Class: Neoplastic Process

Score 0.3 or more (1):
- KLHDC8B (kelch domain containing 8B)

Score 0.1 to 0.3 (8):
HLA-DRB1, GATA3, GJB2, HLA-DRB9, LPP, CLEC16A, AHI1, UPF3A

Score below 0.1, mostly text-mined (57):
SLC26A4, GJB3, PDLIM7, GJB6, MS4A1, TNFRSF8, IGH, CXCL9, NR4A2, CCL17, KRT20, TMC1, BIRC5, ATM, BCL2, CCN2, CTSK, GSDME, DFNB13, DSPP, ELF3, ESRRB, HLA-DPB1, IFNG, IL13,
IL13RA2, CXCL10, JAK1, JAK2, MITF, ABCC1, MT-TS1, MYO6, PLS1, REL, RNASE3, CCL11, CCL22, SDC1, SPARC, TRBV20OR9-2, TGFB1, CDC14A, KCNQ4, ARHGAP44, NINL, MLC1, RIGI, CD274, GPSM2,
TBC1D24, MIB1, TMPRSS3, GIPC3, RBM45, MIR127, MIR889
